GOBP_NEGATIVE_REGULATION_OF_TISSUE_REMODELING
Homo sapiens, MSigDB 2026.2.Hs, GO biological process

negative regulation of tissue remodeling

Exact source: GO:0034104

Members (21):
- DUSP18 (dual specificity phosphatase 18)
- BCR (BCR activator of RhoGEF and GTPase)
- SFRP1 (secreted frizzled related protein 1)
- GPR137B (G protein-coupled receptor 137B)
- KISS1 (KiSS-1 metastasis suppressor)
- CARTPT (CART prepropeptide)
- P2RX7 (purinergic receptor P2X 7)
- TNFAIP3 (TNF alpha induced protein 3)
- IL6 (interleukin 6)
- CALCA (calcitonin related polypeptide alpha)
- CSK (C-terminal Src kinase)
- UBASH3B (ubiquitin associated and SH3 domain containing B)
- CST3 (cystatin C)
- CD38 (CD38 molecule)
- GATA4 (GATA binding protein 4)
- KISS1R (KISS1 receptor)
- GREM1 (gremlin 1, DAN family BMP antagonist)
- INPP5D (inositol polyphosphate-5-phosphatase D)
- GPR137 (G protein-coupled receptor 137)
- TMEM119 (transmembrane protein 119)
- PPARG (peroxisome proliferator activated receptor gamma)
